Organism: Homo sapiens
Source: ChEA3 tissue library, urinary
Content: genes co-expressed with the factor in samples of this tissue

Co-expressed genes (300):
RP13-77O11.8, SSX15P, C1QL2, GRP, FRG2FP, OR4E2, AC073135.3, RP13-16H11.9, KRT40, PRAC1, RP11-552J9.11, LMX1A, SPPL2C, RP11-552J9.9, KCNK18, GSC, SLC18A3, NKX2-2, PCDH8, LOXHD1, ADGRA1, ARX, OR4E1, TMEM114, PAX7,
AMER2, ADRA1D, UGT3A2, VAX1, SPHKAP, ADARB2, STMN4, FRG2C, SOX1, CTC-327F10.1, TPTE2, SHISA7, NEU4, CYP26B1, FFAR3, KRTAP4-11, TMEM215, TRMT9B, EGR4, SSX19P, MLC1, DRD2, GSTM3P1, SERTM1, DKK2,
GOT1L1, STEAP1, ACTN2, RP13-34L8.7, SSX6P, JAKMIP2, RP11-728L1.1, ARPP21, PGLYRP2, KRTAP10-6, AIFM1P1, ANKRD18DP, RP11-552J9.12, SHANK1, KRTAP21-1, KRTAP10-13P, CHAT, CTB-16J4.1, BDP1, ISM2, NR0B1, RP11-38O23.7, BRINP2, DLG2, SCN1A,
LINGO1, REEP1, SYN1, GABRD, RP11-344N17.12, RP11-552J9.1, KRTAP10-8, KDSR, NSUN6, NKX6-1, RP11-159H10.1, PCDHB3, KB-288A10.19, XG, MYOM2, AKAP7, SSX8P, GPR142, RP11-369K16.1, IGHV3-71, PCDHA3, KSR1, CTD-2197M16.1, RP11-185O21.1, MARK2P11,
GPR42, SLCO5A1, LIPI, GAL3ST2, KMO, PRKCB, TRAV1-2, PCDHB16, TSPY20P, NPW, OR7E156P, HAP1, VN1R96P, ALX4, ADGRG2, TRAPPC2P7, RP11-157B13.13, RP11-157B13.3, SCG2, XAGE1B, STEAP2, SYT4, SEPTIN5, XAGE1A, PCDHA2,
CCDC171, TCERG1L, ARC, SSX9P, LONRF1, RP11-552E4.3, CHN2, TAFA5, ENPP1, PNMA3, NPY, KRTAP4-12, PCSK2, RPL7AP64, ABRAXAS1, CDH23, RP11-69M1.1, GDAP1, AP4B1, RP11-361A23.1, SHTN1, IGLV2-5, TSPAN8, CLVS2, SSX11P,
WDR70, CRHR1, KRTAP10-7, AGAP12P, GRM2, MCF2, SSX3, CSPG5, TOX2, IGSF21, LMO2, KRTAP12-4, PUDPP2, TSHZ3, ADRB3, RTP5, CLEC11A, STEAP3, NRN1, GFRA2, OLFM2, KRTAP10-10, BTBD17, RCN3, RP11-344N17.15,
NDST4, AC073135.2, SLC24A3, TENT5A, MUPP, MAPT, TRAV6, TSPEAR, CALCB, ITM2A, RPS3AP35, ARHGEF6, FRMPD2B, PCDH17, DPF3, GP1BB, ZNF276, IGLON5, CDRT15P5, SEZ6L, RIPOR3, SLC35F3, RP11-13A1.2, U82670.9, LRRC4C,
RP11-949J7.8, FAM238B, SLITRK1, KRTAP12-2, CGREF1, JPH1, DAB1, STRCP1, PCDHGB2, SEC31B, DOC2GP, GYG2, TBC1D15, WSB1, LMLN, TMPRSS9, USP9YP2, MTND2P20, SLC16A11, KRTAP10-5, PCDHB4, NPAS4, NCKAP1L, STARD13, PCDHA8,
PCDHGA12, GLG1, KRTAP4-8, CARMIL3, RCOR1, GRM8, VDAC1P9, C22orf15, APBB3, ECE2, CCK, CCER2, OR7E104P, CRISPLD1, CACNA1B, ANKRD26P3, HELQ, CTC-523E23.10, FOXI3, KRTAP10-11, TPTE2P1, NPY1R, ASGR1, KCNAB3, ADAMTS10,
BCL11B, KRTAP4-7, KRTAP10-12, OR2L5, KRTAP10-3, MMP17, SNX3P1X, TLE2, CH17-64J14.4, OSGEP, CLEC4F, PHAX, TRAV3, USP32P1, DUX4L46, SFTPA3P, RP11-5A19.5, TMEM59L, FNBP1, ZC3H13, FCGRT, HMCN1, GRIK3, ASIC2, CPB2,
ADRB1, OR10G1P, EVX2, CEACAM21, ZNF177, FAM90A20, MACROH2A2, POU3F2, RNF212, RP11-342F17.1, ARHGAP17, RP11-82O2.2, UNC5A, PLPP6, DLG4, TSPYL2, RNF141, IGKV1D-33, HOXC11, RBM11, HOXD13, DCX, SSX2B, ZIM2, ZDHHC3

Transcription factor: NEUROD6 (neuronal differentiation 6)
